Organism: Arabidopsis thaliana
Source: Gene Ontology annotations
Aspect: biological process
Evidence codes: IBA biological aspect of ancestor; IDA direct assay

Genes annotated directly (4):
- AGO1 (Stabilizer of iron transporter SufD / Polynucleotidyl transferase): involved in, IDA PMID:34192539
- AGO7 (Argonaute family protein): involved in, IDA PMID:34192539
- SGS3 (XS domain-containing protein / XS zinc finger domain-containing protein-like protein): involved in, IDA PMID:34192539; IBA
- SUO (protein SUO): acts upstream of or within, IDA PMID:22184231

GO term: miRNA-mediated gene silencing by inhibition of translation
An RNA interference pathway in which microRNAs (miRNAs) block the translation of target mRNAs into proteins. Once incorporated into a RNA-induced silencing complex (RISC), a miRNA will typically mediate repression of translation if the miRNA imperfectly base-pairs with the 3' untranslated regions of target mRNAs.
Identifier: GO:0035278
Synonyms: down regulation of translation involved in gene silencing by miRNA; down-regulation of translation involved in gene silencing by miRNA; downregulation of translation involved in gene silencing by miRNA; gene silencing by miRNA, negative regulation of translation; miRNA mediated inhibition of translation; negative regulation of translation involved in gene silencing by microRNA
Parent terms: is a negative regulation of translation; is a miRNA-mediated post-transcriptional gene silencing
